mesodermal cell differentiation
Homo sapiens, miEAA, miRPathDB GO Biological process mature

microRNAs (6):
hsa-miR-152-3p hsa-miR-223-3p hsa-miR-2277-5p hsa-miR-26a-5p hsa-miR-29a-3p hsa-miR-29b-3p
